PRORP (Homo sapiens): relations recorded in curated interaction databases

PRORP interacts with AARS2 (BioGRID) [PMID 34079125]; ACSM5 (BioGRID) [PMID 33961781]; ADAM32 (IntAct/BioGRID) [PMID 28514442, 33961781]; AK4 (BioGRID) [PMID 33961781]; AMACR (BioGRID) [PMID 33961781]; ATAD3A (IntAct) [PMID 22453275]; AUH (BioGRID) [PMID 32877691]; BCL2L12 (BioGRID) [PMID 33961781]; BPNT1 (IntAct/BioGRID) [PMID 28514442, 33961781]; BRD7 (BioGRID) [PMID 30940648]; C19orf38 (BioGRID) [PMID 33961781]; C20orf96 (BioGRID) [PMID 33961781]; C3orf18 (BioGRID) [PMID 33961781]; CBR4 (BioGRID) [PMID 33961781]; CCDC90B (BioGRID) [PMID 32877691]; CCNF (BioGRID) [PMID 36114006]; CFTR (IntAct) [PMID 36012204]; CLPP (BioGRID) [PMID 32628020]; COQ9 (BioGRID) [PMID 27499296]; COX8A (BioGRID) [PMID 34079125]; CS (BioGRID) [PMID 34079125]; CTDP1 (IntAct/BioGRID) [PMID 31240132]; CYB5B (BioGRID) [PMID 33961781]; EFNB1 (BioGRID) [PMID 33961781]; EFNB2 (BioGRID) [PMID 26186194].
PRORP interacts with ERAL1 (BioGRID) [PMID 33961781]; ESR2 (BioGRID) [PMID 29509190]; EXD2 (BioGRID) [PMID 32877691]; F12 (BioGRID) [PMID 26186194]; FAHD1 (BioGRID) [PMID 33961781]; FASTKD2 (BioGRID) [PMID 32877691]; FASTKD3 (BioGRID) [PMID 32877691]; FAXC (BioGRID) [PMID 33961781]; FOXA1 (BioGRID) [PMID 30572598]; GATD3 (BioGRID) [PMID 32877691]; GFM1 (BioGRID) [PMID 32877691]; GNB2 (BioGRID) [PMID 37689310]; GORASP1 (IntAct/BioGRID) [PMID 28514442, 33961781]; GPR182 (BioGRID) [PMID 33961781]; GRSF1 (BioGRID) [PMID 29395067, 32877691]; GYPA (BioGRID) [PMID 33961781]; HIBCH (BioGRID) [PMID 26186194]; HNF4A (BIND) [PMID 14988562]; HNRNPL (BioGRID) [PMID 28611215]; HSCB (IntAct/BioGRID) [PMID 28380382]; HSD17B10 (IntAct) [PMID 18984158, 29880640]; IFT20 (BioGRID) [PMID 33961781]; IL13RA2 (IntAct/BioGRID) [PMID 28514442, 33961781]; IL1R2 (IntAct/BioGRID) [PMID 28514442]; IMMP2L (IntAct/BioGRID) [PMID 31617661].
PRORP interacts with INS (BioGRID) [PMID 32457219]; ISCA1 (BioGRID) [PMID 33961781]; ITFG1 (BioGRID) [PMID 25437307]; KLRD1 (BioGRID) [PMID 33961781]; LMNA (BioGRID) [PMID 32344865]; LRPPRC (BioGRID) [PMID 32877691]; MALSU1 (BioGRID) [PMID 33961781]; MCUR1 (BioGRID) [PMID 32877691]; METTL15 (BioGRID) [PMID 32877691]; MRM1 (IntAct/BioGRID) [PMID 26186194, 28514442, 33961781]; MRPL11 (BioGRID) [PMID 32877691]; MRPL12 (IntAct/BioGRID) [PMID 28514442]; MRPL58 (IntAct/BioGRID) [PMID 20186120, 32877691]; MRPS12 (BioGRID) [PMID 32877691]; MRPS17 (BioGRID) [PMID 33961781]; MRPS18B (BioGRID) [PMID 33961781]; MRPS2 (BioGRID) [PMID 33961781]; MRPS24 (BioGRID) [PMID 33961781]; MRPS26 (BioGRID) [PMID 32877691]; MRPS30 (BioGRID) [PMID 33961781]; MRRF (BioGRID) [PMID 32877691]; MTERF3 (BioGRID) [PMID 32877691]; MTIF2 (BioGRID) [PMID 32877691]; MTIF3 (BioGRID) [PMID 32877691]; MTRES1 (BioGRID) [PMID 32877691].
PRORP interacts with MTRF1 (BioGRID) [PMID 32877691]; MTRF1L (BioGRID) [PMID 32877691]; MTRFR (BioGRID) [PMID 32877691]; MYL10 (BioGRID) [PMID 33961781]; NAA38 (BioGRID) [PMID 33961781]; NDUFS7 (IntAct/BioGRID) [PMID 28514442, 33961781]; NGRN (BioGRID) [PMID 32877691]; NIPSNAP3A (BioGRID) [PMID 33961781]; NIT1 (IntAct/BioGRID) [PMID 28514442, 33961781]; NTRK3 (IntAct/BioGRID) [PMID 28514442, 33961781]; OGT (BioGRID) [PMID 32994395]; OTC (BioGRID) [PMID 32877691]; OXLD1 (IntAct/BioGRID) [PMID 26186194, 28514442, 33961781]; PDHA1 (BioGRID) [PMID 34079125]; PFDN5 (BioGRID) [PMID 33961781]; PLAUR (BioGRID) [PMID 26186194]; PLEKHA4 (BioGRID) [PMID 31091453]; POU5F1 (BioGRID) [PMID 26687479]; PRNP (BioGRID) [PMID 36543142]; PTPRR (BioGRID) [PMID 28675297]; PYCR1 (BioGRID) [PMID 33961781]; RAC2 (BioGRID) [PMID 31871319]; RASL10B (BioGRID) [PMID 33961781]; RCC1L (BioGRID) [PMID 33961781]; REC8 (BioGRID) [PMID 33961781].
PRORP interacts with RHOA (BioGRID) [PMID 31871319]; RHOG (BioGRID) [PMID 31871319]; RHOH (BioGRID) [PMID 31871319]; RHOJ (BioGRID) [PMID 31871319]; RHOU (BioGRID) [PMID 31871319]; RHOV (BioGRID) [PMID 31871319]; RMND1 (BioGRID) [PMID 32877691]; RND2 (BioGRID) [PMID 31871319]; RP2 (BioGRID) [PMID 26186194]; S100P (BioGRID) [PMID 33961781]; SCN2B (BioGRID) [PMID 26186194]; SEMA4C (BioGRID) [PMID 33961781]; SHC2 (BioGRID) [PMID 33961781]; SLC25A10 (BioGRID) [PMID 33961781]; SLC31A1 (BioGRID) [PMID 33961781]; SSBP1 (BioGRID) [PMID 32877691]; TACO1 (BioGRID) [PMID 32877691]; TBRG4 (BioGRID) [PMID 32877691]; TFAM (BioGRID) [PMID 32877691]; TGFA (BioGRID) [PMID 33961781]; THEM4 (IntAct/BioGRID) [PMID 28514442, 33961781]; THEM5 (BioGRID) [PMID 33961781]; TIPARP (BioGRID) [PMID 35439318]; TRAP1 (BioGRID) [PMID 34079125]; TRIM43 (BioGRID) [PMID 33961781].
PRORP interacts with TRIM67 (BioGRID) [PMID 36215168]; TRMT10C (IntAct) [PMID 18984158, 29880640]; TRUB2 (BioGRID) [PMID 32877691]; TSFM (BioGRID) [PMID 32877691]; UQCRFS1 (BioGRID) [PMID 33961781]; VSIG4 (BioGRID) [PMID 33961781]; VWA8 (BioGRID) [PMID 32877691]; YARS2 (BioGRID) [PMID 33961781]; YBEY (IntAct/BioGRID) [PMID 28514442]; ZRANB1 (BioGRID) [PMID 35944360].
PRORP is affected by magnesium(2+) (IntAct) [PMID 14681455, 23042678, 29880640, 34489609]; tRNA precursor (IntAct) [PMID 14681455, 23042678, 29880640, 34489609].
PRORP is in a complex with HSD17B10 (IntAct/CORUM) [PMID 14681455, 18984158, 23042678, 29880640, 34489609]; TRMT10C (IntAct/CORUM) [PMID 14681455, 18984158, 23042678, 29880640, 34489609].